microRNA set: GJB7
Species: Homo sapiens
Database: miEAA, NPInter mature

microRNAs (3):
hsa-miR-3184-3p hsa-miR-423-5p hsa-miR-488-3p
